Organism: Homo sapiens
Source: HGNC gene groups

1 (3):
TAS1R2, TAS1R1, TAS1R3

2 (39):
TAS2R40, TAS2R2, TAS2R45, TAS2R15P, TAS2R14, TAS2R8, TAS2R3, TAS2R38, TAS2R41, TAS2R4, TAS2R63P, TAS2R10, TAS2R13, TAS2R30, TAS2R64P, TAS2R33, TAS2R1, TAS2R9, TAS2R37P, TAS2R62P, TAS2R5, TAS2R36, TAS2R46, TAS2R68P, TAS2R20,
TAS2R22P, TAS2R18P, TAS2R19, TAS2R43, TAS2R67P, TAS2R31, TAS2R16, TAS2R50, TAS2R12P, TAS2R7, TAS2R39, TAS2R42, TAS2R6P, TAS2R60

Gene group: Taste receptors
A taste receptor is a type of receptor which facilitates the sensation of taste. When food or other substances enter the mouth, molecules interact with saliva and are bound to taste receptors in the oral cavity and other locations. Molecules which give a sensation of taste are considered 'sapid'. References: PMID:17108952.
Identifier: HGNC group 289
Parent terms: subgroup of G protein-coupled receptors
Child terms with annotated genes: Taste 1 receptors (TAS1R) (3); Taste 2 receptors (TAS2R) (39)
